gamma-tubulin complex (GO:0000930)
Homo sapiens, miEAA, GO Annotations indirect mature

microRNAs (108):
hsa-miR-4422 hsa-miR-483-3p hsa-miR-320a-3p hsa-miR-4699-3p hsa-miR-5186 hsa-miR-2116-3p hsa-miR-7156-5p hsa-miR-4424 hsa-miR-187-3p hsa-miR-5697 hsa-miR-18a-3p hsa-miR-1179 hsa-miR-6507-5p hsa-miR-4476 hsa-miR-31-5p hsa-miR-1297 hsa-miR-181a-5p hsa-miR-4484 hsa-miR-577 hsa-miR-6754-3p hsa-miR-199b-5p hsa-miR-4465 hsa-miR-500a-5p hsa-miR-484 hsa-miR-6837-3p
hsa-miR-4474-5p hsa-miR-1-5p hsa-miR-21-5p hsa-miR-3685 hsa-miR-24-3p hsa-miR-5586-5p hsa-miR-3675-3p hsa-miR-93-5p hsa-miR-25-3p hsa-miR-16-5p hsa-miR-199a-5p hsa-miR-1229-3p hsa-miR-6083 hsa-miR-92a-3p hsa-miR-6829-3p hsa-miR-548m hsa-miR-595 hsa-miR-128-3p hsa-miR-192-5p hsa-miR-7162-3p hsa-miR-548c-3p hsa-miR-2117 hsa-miR-6836-3p hsa-miR-4670-3p hsa-miR-324-5p
hsa-miR-412-3p hsa-miR-181c-5p hsa-miR-26b-5p hsa-miR-181d-5p hsa-miR-30a-5p hsa-miR-7-1-3p hsa-miR-302c-3p hsa-miR-6778-3p hsa-miR-7108-3p hsa-miR-3152-5p hsa-miR-425-5p hsa-miR-548an hsa-miR-106b-5p hsa-miR-4282 hsa-miR-586 hsa-miR-4307 hsa-miR-20b-5p hsa-miR-668-3p hsa-miR-7-2-3p hsa-miR-324-3p hsa-miR-3646 hsa-miR-26a-5p hsa-miR-3121-3p hsa-miR-8065 hsa-miR-20a-5p
hsa-miR-6876-5p hsa-miR-519d-3p hsa-miR-590-3p hsa-miR-4477a hsa-miR-30e-5p hsa-miR-148b-3p hsa-miR-6820-3p hsa-miR-215-5p hsa-miR-1825 hsa-miR-520f-3p hsa-miR-4303 hsa-miR-4774-3p hsa-miR-3162-3p hsa-miR-3164 hsa-miR-4273 hsa-miR-335-5p hsa-miR-6749-3p hsa-miR-6791-3p hsa-miR-181b-5p hsa-miR-4649-3p hsa-miR-330-3p hsa-miR-1252-3p hsa-miR-30b-5p hsa-miR-23b-3p hsa-miR-30d-5p
hsa-let-7b-5p hsa-miR-3065-5p hsa-miR-99a-5p hsa-miR-4684-5p hsa-miR-17-5p hsa-miR-30c-5p hsa-miR-193b-3p hsa-miR-6768-3p
